Organism: Homo sapiens
Source: Rat Genome Database disease ontology annotations
Evidence codes: EXP inferred from experiment; IAGP association of genotype and phenotype; IDA direct assay; IEP expression pattern; IMP mutant phenotype; ISO sequence orthology

Genes annotated directly (12):
- NOS2 (nitric oxide synthase 2): EXP from CTD PMID:9011564
- POMC (proopiomelanocortin): EXP from CTD PMID:6254450
- CXCL8 (C-X-C motif chemokine ligand 8): treatment, IMP PMID:28011398
- TLR2 (toll like receptor 2): susceptibility, IAGP PMID:18001294
- CXCR1 (C-X-C motif chemokine receptor 1): IAGP PMID:21151974
- LCN2 (lipocalin 2): IEP PMID:24937428 | ameliorates, ISO PMID:24937428 | disease progression, ISO PMID:25398327 | treatment, IDA PMID:24937428
- IL1B (interleukin 1 beta): ISO PMID:19171043; ISO PMID:20886104
- IL1A (interleukin 1 alpha): ISO PMID:19171043; ISO PMID:21690238
- CXCR2 (C-X-C motif chemokine receptor 2): ISO PMID:18401338
- HSPA1B (heat shock protein family A (Hsp70) member 1B): IAGP PMID:20379347
- TLR4 (toll like receptor 4): IAGP PMID:21151974 | susceptibility, IAGP PMID:19543401
- IL18 (interleukin 18): ISO PMID:19171043

Shown not to apply (1):
- CXCR1 : no association, IAGP PMID:38339925

Further genes annotated to more specific terms (5):
CD1D, CLEC4M, CTLA4, IL5, STAT6

Disease: urinary tract infection
An urinary system disease that is characterized by an infection in any part of the urinary system, including the kidneys, ureters, bladder or urethra.
Identifier: DOID:0080784
Synonyms: urinary tract infections; UTI
Parent terms: is a bacterial infectious disease; is a urinary system disease
Child terms with annotated genes: urinary schistosomiasis (4); bacteriuria (1)
